# MT1X

Organism: Homo sapiens
Source: miEAA, miRTarBase mature

microRNAs (2):
- hsa-miR-192-5p
- hsa-miR-1225-3p
